Organism: Homo sapiens
Source: DSigDB
Evidence: PubChem bioassay activity

Targets (1):
- YES1 (YES proto-oncogene 1, Src family tyrosine kinase): Potency 3.4499 uM

Compound: Lenvatinib
